Organism: Homo sapiens
Source: ChEA3 tissue library, lymphatic
Content: genes co-expressed with the factor in samples of this tissue

Co-expressed genes (300):
HOXC11, DCAF13P1, FAM163B, DUSP8P2, CT45A5, MC4R, CTAG2, GNG8, CT45A3, RP1-20I3.3, ATP8A2P1, RP11-122L4.2, ENTREP2, SLC10A3, TCF24, DMP1, AC013403.13, DUSP8P1, CTNNA2, CT45A10, MGARP, CTPS2, MTCL1P1, AICDA, RP11-252A24.8,
ZSCAN5B, RP11-1137G4.4, MACROD2, ROBO2, TBL1YP1, PES1P2, PTPN5, RP11-680E19.2, HRH3, MGAT2P1, ESPNL, CCL17, FRMPD3, WEE1, MGAT2P2, RP11-64C12.3, MOB3C, TARS2, CTSLP2, ACTL8, VN1R53P, ERICH2, SCN4A, AMH, DUX4L27,
LCE1E, UTP3, AF277315.13, BARX2, PRKRIP1, TEX29, IL13RA2, LRGUK, SMCP, ALOX15, CA10, UQCRH, PSKH2, FBP2, KREMEN2, CTB-52I2.3, BRINP3, SERPINB10, SNX29P2, GNA12, NPIPB11, TSPAN11, IGLVIVOR22-1, SNX8, TAS2R2,
FCER2, TMEM132B, TOR3A, TBC1D3P1, RPS7, CCDC54, BPNT1, DNAJC5B, RP11-434D2.9, LHFPL3, FTLP15, ZNF511, ADAM2, OVOS2P, MAP3K7CL, CTD-2318O12.1, TMPRSS11A, SH2B2, PCDH15, FBXO41, DEF8, SDR16C5, MGAT3, MAGEA4, AC008694.2,
RP11-345J4.6, LSM8, RELL2, COL24A1, IGHV1-12, FABP6, RP11-120K18.3, ENSA, UTS2R, AC090954.5, RP11-811O14.1, LCE1C, COL26A1, TBX10, CD40, AGAP9, RASL10A, COX6CP2, RP11-532L16.1, TTLL3, PLK5, ADAMTS13, PPIAL4C, RPL36A, GRHPR,
MYADML2, TMBIM7P, MAGEB6, TNFRSF8, RP13-585F24.1, PSMC1P5, RP11-366M4.8, HOMER2P2, NAPSB, PRAME, GAL3ST2, UGT2B29P, CTD-3088G3.4, RP11-468N14.1, USP2, RAB35, ENAM, SMKR1, CTA-313A17.2, NTN1, GSTM2, TNFRSF17, CT45A1, RPL6, RP4-800G7.2,
RP11-551L14.7, RP11-22B23.2, ASIC3, AC016577.1, SEC61G, RPS18P13, RPS24, TBC1D3P2, SNAPC4, RP11-1137G4.5, RP11-766F14.2, RPSAP22, ISYNA1, TBCD, UPF3A, BUD23, RP11-83M16.3, HMGA1P8, LAGE3, VN1R9P, PDAP1, RP11-29H23.7, BTNL9, CTD-2342I9.1, DENND6B,
MAGEA9B, IGLJ1, FAP, INPP5J, RHOQ, KCNK9, RP11-1212A22.7, RP11-259G18.1, CBLN3, PABIR2, DAP3, SUMO2P17, EXOSC2, FMO4, OR13A1, TRAF4, ADM5, RPL24, RPL9P28, GPNMB, UBL4A, YJEFN3, VAV2, DTX1, HOXC6,
RP11-563H6.1, AP002414.1, UBE2E1, ASPNAT, RBBP7, RPL12, RHEX, TEX22, TCF3, MEF2B, RPS28P7, IL4R, PYCR2, RP11-420C9.1, RPL39, ADAP1, EFCAB9, RPL29, NUDT1, RECQL5, U2AF2, CCDC110, RAB15, RSPH1, INPPL1,
SH3BGRL, PTPRT, RP11-399L7.3, TAS1R3, HLA-DRB5, RBM17, CGB2, RUMY4, NSUN5P2, GTSF1, RP11-20D14.4, TARBP1, PLEKHG7, RPL37, LCE1B, CD79B, SLC25A5, UTP14A, CHMP4B, ARHGEF2, RPL39P36, RP11-215D10.1, RP11-44F21.4, PPP1CC, C1QBP,
PPY2P, CATSPERQ, LDLRAD2, STXBP6, SPMIP7, CDKN2C, RHEBP2, ACADM, SLC25A27, HNRNPD, NKRF, TBC1D3E, TEX14, CDRT15P2, MDH1, TBC1D13, CETN2, LIX1, RPS17, SRSF9, IL17B, RP11-514P8.6, GTF2IP4, RPL27, WNK2,
RPL35, IGLVI-56, QSOX2, RP11-83M16.4, NACA, ENTR1, MSTN, TMEM198B, NANOGNBP3, CLECL1, CBX1P3, CTSZ, PCNP, ERAS, RPS3AP42, TAF15, AC024937.6, SMIM30, RP3-395C13.1, ALG1L8P, RPL10A, PRAMENP, RP11-1348G14.6, FZD7, MYL5

Transcription factor: HOXC4 (homeobox C4)
